GO0046689 response to mercury ion
Rattus norvegicus, miEAA, miRWalk GO mature

microRNAs (2):
- rno-miR-124-3p
- rno-miR-18a-5p
